# ACGGUGA

Organism: Rattus norvegicus
Source: miEAA, miRBase Seed family mature

microRNAs (1):
rno-miR-433-5p
